PD231583
Homo sapiens, Probes & Drugs

Targets (9):
- TGR: biochemical pActivity 4.6
- GAA (alpha glucosidase): biochemical pActivity 4.82
- MEN1 (menin 1): biochemical pActivity 4.75
- MAPT (microtubule associated protein tau): biochemical pActivity 5.05
- KMT2A (lysine methyltransferase 2A): biochemical pActivity 4.75
- FBXO3 (F-box protein 3): biochemical pActivity 5.55
- FFP: biochemical pActivity 5.0
- FTL (ferritin light chain): biochemical pActivity 5.0
- ALDH1A1 (aldehyde dehydrogenase 1 family member A1): biochemical pActivity 4.45
